Organism: Homo sapiens
Source: Harmonizome dataset COSMIC Cell Line Gene Mutation Profiles
Set type: cell line
Association: gene-cell line associations by mutation of gene in cell line
Measurement: gene mutation by data aggregation

Genes (526):
CD109, PROM2, USP26, HELZ, OR6C1, PTGS1, CST11, MYNN, DNAH9, TAS2R30, DNAH10, USP28, CARD6, OR9G1, ITPRID1, PATE1, DPEP3, SRRM2, GCNT3, PODXL, MBD6, PRKCZ, TTC13, RRBP1, RIMS1,
DHX36, PPP2R3C, GDAP1L1, PLA1A, SUCLG1, MMP12, YTHDC1, BARX1, IFIH1, FANCI, ADRA2B, ROS1, IL12RB1, NSFL1C, NAA11, PTK2B, MIGA2, ZNF410, TGM5, BRD9, ZSCAN4, MYO7B, PCDHB11, OR5D3, PRPF40A,
TUBGCP6, ATXN3, SIPA1L3, FBXO28, TMEM135, ZNF85, POTEF, POTEE, TRMT6, NOP14, KSR1, TRIM2, TRIM58, MEX3C, CRYL1, SLC16A10, ADAM2, CRYBA4, LMOD1, CSMD1, ESF1, DHX35, C1GALT1, CYP1A1, LGALS9B,
PHKB, TTN, MYO5B, INSRR, BRPF3, ATP9B, SH3GLB2, AGL, MAPDA, CCDC191, PCDHGA6, KRT85, SLITRK2, CLDND1, DMXL1, SOD2, RYR2, CCDC81, IGHMBP2, ZC3H18, TNN, HAUS4, SH3D19, AP5Z1, HMCN1,
PIWIL4, MAP4K1, ASCC3, KCTD3, EEF2KMT, CD163, HMGCS2, LRP1B, WNK4, MKRN3, EME1, MKNK2, RCN1, GRIN2B, RBM45, RASAL1, MGAT4C, GNPTAB, PPIP5K2, KLF13, BRWD3, WNT2, LINGO1, LRP10, CABLES1,
ADCY2, IQGAP2, LRRC57, OR2T8, CLPB, VAT1L, LIMK2, NPLOC4, ATP2B2, EP300, ARMC2, FSBP, RAB11FIP1, KDM5A, ARHGEF16, CYP11B2, FOLH1B, HAVCR1, VPS16, HIP1, PRDM2, MS4A6E, CASS4, TMPRSS11A, SPART,
MACC1, EIF2B2, ADAM18, SIRAL2, TNFRSF1B, ADGRL3, EIF2AK1, CPD, SPAG9, BGN, SLC22A17, ADAMTS12, KRABD3, DOCK4, ACE2, SLC39A12, NCKAP5, CA2, OR2T27, PDE6B, RNF17, COQ8A, TSHZ2, SLC23A3, RTN1,
POR, SLC2A14, ADAMTS20, SCN2A, TYR, SPRY1, LATS2, ZBTB39, UNC13C, DENND4A, HNRNPU, GBP2, RAPGEF3, MUC4, GOLGA6L2, NLRP13, DNAH14, PHACTR2, CORIN, MPST, EML5, MYO6, USP38, NIBAN3, DNAH5,
IL1RAPL1, DRAM1, MYOG, ZFP82, RAB19, TAGAP, USH2A, AMIGO2, ABCB11, CLCA1, RFC5, ZNF536, OR52W1, MAN2B2, NDUFS4, RBL1, FHDC1, MUC17, DNTTIP2, SLC6A1, OR51L1, FREM3, CWC22, CCT8L2, RBM26,
NUAK2, SPTB, OR4A5, PHF19, POM121C, KIR3DL3, PTPRT, PDIA2, SLC35B3, LIPH, MUC16, IBTK, OR2T3, GRM5, HSPG2, SECISBP2, ARAP3, GABRG1, POT1, CYP11B1, SYT9, NDUFAF4, ABCC8, TMEM200A, VPS13B,
HYDIN, SPTBN4, NAPRT, NDUFA13, CA10, GOT1L1, NFE2L3, RANBP2, DCUN1D1, UGGT2, ARHGEF6, PRR14L, TMEM234, CPB1, KIR3DL1, AMN, CFH, MED12L, PDE1B, PDE3A, SPATA31D4, MYOM2, SLITRK1, SLC14A2, MUC21,
ATG2A, ATN1, ITIH4, NUP62, TCN1, PRICKLE3, RSPO1, FMR1, ADGRF1, TCP11L2, PLBD2, PRRC2C, DDX59, SORL1, KIR3DL2, TRIM55, KLC3, FBF1, FSTL4, SND1, ANO2, VIT, GIMAP6, PHKA1, PIGA,
RFC3, CYP4F8, GNPTG, PLCD3, NAV2, LRP2, DNAI1, LTBP1, KAT6A, RNGTT, MSH6, FARSB, ABCA2, MT1X, CRYGC, TNXB, P2RX2, CNTNAP1, XRN2, ZNF804A, LMLN, TDG, AGTRAP, CDH7, CHRNA9,
VWA5B1, FSCB, ANO4, RYR3, EME2, ZNF341, CSK, ICAM1, DMRTA1, DCX, PRMT2, SLC39A10, PRIM2, PAX8, SH3TC1, TBC1D4, FOXR1, SCNN1D, CSMD3, ST3GAL1, SLC39A11, MS4A3, NAGA, XIRP2, NCKAP1L,
SFTPB, VSIG10, PTPN14, VPS13A, WDR4, TM9SF1, NTHL1, ASPHD2, OR1D2, STON2, SPATA31D1, ESPL1, NT5C1A, GARIN4, FAM133B, MAF, SLC2A8, CPZ, CCNJ, NXPE1, HSPA12A, MICAL2, QRFPR, SCYL2, NLRP9,
OR8K1, TRDN, LNX1, ZNF254, C2CD3, GPR132, DYNC2I2, XCR1, FAT4, POTEH, ESS2, GRIA2, ARHGAP10, ZFHX3, RBM33, TTC3, BCLAF1, APOBEC3F, MYO1E, ENTPD2, DMAC2L, SPTY2D1, ADAMDEC1, CDH1, TSHR,
NUP214, DNAJA3, CACNA1B, RANGAP1, EFR3A, CYBRD1, UNC119B, WFDC8, SCN11A, CLIP1, HENMT1, SETD7, USP41P, NFE2, MRTFB, TTC16, TGM6, PRORP, ZNF37A, POLN, GOLGA2P5, OR4X2, SHC2, AMOTL1, CACNA1F,
NRXN1, SPANXN1, ZBP1, PTPRF, LBP, OBSCN, SEC31A, CDH24, ZNF683, NALCN, ARHGAP44, ENPP4, ZNF383, ERN2, OR7G2, CALN1, NDUFV3, OR56A3, CASZ1, ABCA3, SETD1B, HMMR, TRIP12, QSOX1, ITGA11,
ADGRV1, FHL1, CARMIL2, PLA2G12B, BRAF, MMP17, PKDREJ, RAET1E, DHX16, TCF7L1, PDE4DIP, ATP1A4, DPYSL5, MYOC, LHFPL4, SEPTIN2, CYFIP2, OR10Z1, TANC1, MYH1, PMEL, OR2AE1, OPHN1, CAMSAP2, MAPK15,
LYZL1, ACAD11, HIF3A, OR12D2, MYO5C, COPB2, ZNF827, GLYR1, CHRNB3, ZFHX4, C7, URGCP, DPH7, NPR3, PLXNB2, SEMA4G, BMX, KIAA1671, VARS1, THAP11, SARM1, CA5B, GALNT13, IAH1, TP53,
ZNF234, LRRTM1, WDR24, TLN1, RB1, CACNB4, MYH13, ORC5, CARNS1, PRF1, ARSI, KCNU1, TNFRSF8, ADRA2A, ZNF845, PRG4, SERPINA4, KIAA1614, PSMC3IP, SLC26A1, FMN2, FLT3, ABCG8, ZNF567, GAK,
BICRA

Gene list: IST-SL2
disease: carcinoma, small cell (Cell Line Ontology, CLO_0006975)
